Organism: Bos taurus
Source: Gene Ontology annotations
Aspect: biological process
Evidence codes: IBA biological aspect of ancestor

Genes annotated directly (1):
- DNASE1L3 (deoxyribonuclease 1L3): involved in, IBA

GO term: programmed cell death involved in cell development
The activation of endogenous cellular processes that result in the death of a cell as part of its development.
Identifier: GO:0010623
Parent terms: is a programmed cell death; is a cellular developmental process; part of cell development
